# ATP6V0A2

Organism: Homo sapiens
Source: Enrichr library BioPlex 2017
Set type: proteins that physically interact with the named protein or belong to its complex
Resource: http://bioplex.hms.harvard.edu/

Genes (42):
ACP2, ANKLE2, ANXA6, ATP11C, ATP5PB, ATP6AP1, ATP6AP2, ATP6V0A1, ATP6V0C, ATP6V0D1, ATP6V0D2, ATP6V0E1, ATP6V1B1, ATP6V1B2, ATP6V1C1, ATP6V1D, ATP6V1E1, ATP6V1F, B4GALT3, BCAM, CD4, CLCN6, FAM131B, FZD10, KIAA2013,
LGALS8, MARCKSL1, MCAM, MTUS2, MUC1, POMGNT1, SERINC2, SFTPC, SLC34A2, SPRYD7, TMCC3, TMEM185A, TMEM63B, TYW1, VMA12, VMA21, VMA22
